URL_312, allen brain
Homo sapiens, Human Reference Atlas ASCT+B tables

Located in: gray matter of hindbrain
Organ: allen brain
References: Siletti, Kimberly et al. 2022. "Transcriptomic diversity of cell types across the adult human brain." bioRxiv. https://doi.org/10.1101/2022.10.12.511898; https://doi.org/10.1101/2022.10.12.511898

Gene markers (3):
- RP11-81F8.1
- RP5-1101C3.1
- TTR (transthyretin)
